Relations of Homo sapiens RNA5S2 in curated interaction databases, through Pathway Commons

RNA5S2 interacts with TRIM25 (BioGRID) [PMID 29117863].